syndactyly type 1
Xenopus tropicalis, Alliance of Genome Resources disease annotations

A syndactyly characterized by complete or partial webbing between the third and fourth fingers and/or the second and third toes that has material basis in heterozygous duplication of a region of chromosome 2q34-q36.

Identifier: DOID:0111816
Synonyms: CHROMOSOME 2q35 DUPLICATION SYNDROME; SD1; SDTY1; syndactyly type 1, with or without craniosynostosis; syndactyly type I; zygodactyly 2
Parent terms: is a autosomal dominant disease; is a chromosomal duplication syndrome; is a syndactyly
Evidence codes: IEA electronic annotation

Associated genes (1):
- ihh (indian hedgehog): implicated via orthology, IEA based on IHH (Hsa)
